Organism: Homo sapiens
Source: GenCC gene-disease validity submissions

Genes (1):
- NRIP1 (nuclear receptor interacting protein 1): limited (autosomal dominant, Labcorp Genetics (formerly Invitae)) PMID:25790160 PMID:28381549

Disease: congenital anomalies of kidney and urinary tract 3
Identifier: MONDO:0032646
